Organism: Danio rerio
Source: FishEnrichr library GO Molecular Function 2018
Set type: genes annotated to a Gene Ontology molecular function

Genes (18):
- acd (ACD shelterin complex subunit and telomerase recruitment factor)
- ctc1 (CST telomere replication complex component 1)
- mre11a (MRE11 homolog A, double strand break repair nuclease)
- phf12a (PHD finger protein 12a)
- phf12b (PHD finger protein 12b)
- rad50 (RAD50 homolog, double strand break repair protein)
- rpa1 (replication protein A1)
- smg5 (SMG5 nonsense mediated mRNA decay factor)
- smg6 (SMG6 nonsense mediated mRNA decay factor)
- smg7 (SMG7 nonsense mediated mRNA decay factor)
- stn1 (STN1 subunit of CST complex)
- telo2 (TEL2, telomere maintenance 2, homolog (S. cerevisiae))
- ten1 (TEN1 subunit of CST complex)
- terf1 (telomeric repeat binding factor (NIMA-interacting) 1)
- tert (telomerase reverse transcriptase)
- upf3a (UPF3A regulator of nonsense mediated mRNA decay)
- xrcc5 (X-ray repair complementing 5)
- xrcc6 (X-ray repair cross complementing 6)

Gene set: telomeric DNA binding (GO:0042162)
